retinal artery occlusion
Homo sapiens, Rat Genome Database disease ontology annotations

Sudden ISCHEMIA in the RETINA due to blocked blood flow through the CENTRAL RETINAL ARTERY or its branches leading to sudden complete or partial loss of vision, respectively, in the eye.

Identifier: DOID:8483
Synonyms: Retinal Artery Occlusions
Parent terms: is a retinal vascular occlusion; is a Arterial Occlusive Diseases
Child terms with annotated genes: central retinal artery occlusion (1)
Evidence codes: IAGP association of genotype and phenotype; IEP expression pattern; ISO sequence orthology

Genes annotated directly (4):
- TNF (tumor necrosis factor): ISO PMID:19421412
- IL10 (interleukin 10): susceptibility, IAGP PMID:17438520
- IL6 (interleukin 6): ISO PMID:19421412 | susceptibility, IAGP PMID:15604420
- LPA (lipoprotein(a)): IEP PMID:9736419

Shown not to apply (1):
- F5 (coagulation factor V): no association, IAGP PMID:12928685

Further genes annotated to more specific terms (1):
- COL4A4 (collagen type IV alpha 4 chain)
